# termporal pattern

Organism: Homo sapiens
Source: Harmonizome dataset HPO Gene-Disease Associations
Set type: phenotype
Association: gene-phenotype associations by mapping disease genes to disease phenotypes
Measurement: association by data aggregation

The speed at which disease manifestations appear and develop. (Human Phenotype Ontology, HP_0011008)

Genes (8):
- NIPA1 (NIPA magnesium transporter 1)
- OPA1 (OPA1 mitochondrial dynamin like GTPase)
- WASHC5 (WASH complex subunit 5)
- ATL1 (atlastin GTPase 1)
- SPAST (spastin)
- MPZ (myelin protein zero)
- PMP22 (peripheral myelin protein 22)
- EIF4G1 (eukaryotic translation initiation factor 4 gamma 1)

Link: http://compbio.charite.de/hpoweb/showterm?id=HP:0011008
